iModulon: Autolysin iModulon
Species: Staphylococcus aureus USA300
Database: iModulonDB, dataset staph_precise165
Function: Cellular Processes
Category: regulatory
Method: independent component analysis of an RNA expression compendium
Expression variance explained: 0.76%

Member genes:
- USA300HOU_RS00705: hypothetical protein
- lytM (USA300HOU_RS01445): glycyl-glycine endopeptidase LytM [Cell wall/membrane/envelope biogenesis]
- sle1 (USA300HOU_RS02340): N-acetylmuramoyl-L-alanine amidase [Cell wall/membrane/envelope biogenesis]
- yaaH (USA300HOU_RS03595): peptidase M23 [Carbohydrate transport and metabolism]
- USA300HOU_RS03760: hypothetical protein
- glpQ (USA300HOU_RS04760): glycerophosphoryl diester phosphodiesterase [Energy production and conversion]
- atL (USA300HOU_RS05240): bifunctional autolysin [Carbohydrate transport and metabolism]
- sceD (USA300HOU_RS11320): transglycosylase SceD [Cell wall/membrane/envelope biogenesis]
- scaD (USA300HOU_RS12440): CHAP domain-containing protein [Cell wall/membrane/envelope biogenesis]
- USA300HOU_RS12465: CHAP domain-containing protein [Function unknown]
- lyrA (USA300HOU_RS12635): lysostaphin resistance protein A [Function unknown]
- cbpD (USA300HOU_RS13795): CHAP domain-containing protein [Function unknown]
- USA300HOU_RS13925: CHAP domain-containing protein [Cell wall/membrane/envelope biogenesis]
- USA300HOU_RS13935: N-acetyltransferase [Function unknown]
- isaA (USA300HOU_RS13940): transglycosylase IsaA [Cell wall/membrane/envelope biogenesis]
